Transcription factor: ZNF26 (zinc finger protein 26)
Species: Homo sapiens
Database: ChEA3, ARCHS4 co-expression library
Content: the 300 genes whose expression follows the factor's most closely across public RNA-seq samples

Co-expressed genes (300):
HNRNPA1P54 SHOX SLC35E3 CA5A BTBD7P1 PCDHB1 ZBTB8B PPARA CCDC122 RPS6KA5 GDPGP1 USP8 ZNF506 FAM221A ZNF793 ZBTB8A ADAMTSL3 TRIM72 WTIP WDPCP METTL21A CYSLTR1 SHISA9 MPV17L TMEM212
ZNF445 ZNF556 ASB3 FAM228B AP1M1 TSLIG3C NDUFV3 RPAP2 PGBD4 ORC4 MCF2L2 RILPL1 FRK C2CD3 HERC2P8 RBM22P2 HERC2P5 KPNA5 ZNF891 ZNF70 TTC7B GEMIN6 NPFFR1 TRIM41 KIAA1328
CFAP69 ZC3H8 CACNA1D PCDHA4 CCDC125 INTU SULT1B1 MIPOL1 TBC1D8B ACOT11 CNKSR3 TLCD2 NEDD4 CACNA1A AP4S1 TMEM192 ODF2L CLN5 SLC9A4 CNR2 HLA-DQA1 FSIP2 PDE11A CEP43 LRRC57
SPATA17 OPHN1 CFAP54 OPA3 HTN1 SCAND2P ASTN2 TRIM73 MYLK3 KIR3DX1 GNRHR2 ZNF554 YIPF4 ACBD7 SFT2D2 ZNF713 ZNF431 ATXN3 ALG14 GTF2IRD2 HELB HCAR1 ZNF562 ABCC9 PCSK7
C5AR2 ADAM32 ZNF688 MGAT4C GPM6A PDZD7 PKD1L2 RPSAP48 ATP9B TOGARAM2 NMNAT1 SCLY MARVELD2 POLR2J3 ZNF8 MTO1 ZNF774 TCEANC2 ORC6 L2HGDH MORN3 AGO3 NEUROD2 INO80C TCAF2
HNRNPA1P40 RASEF SLC25A16 DMAC2L ADAMTS4 SPINK9 OLA1P3 PLCE1 PEX26 REXO1L1P BCAS4 SPIRE2 TFAP4 TCF23 ZNF320 NEGR1 ZNF383 SPATA4 ZNF333 GRAMD4P3 PPIAL4G RAB12 ZNF850 TMEM266 RPS6KA6
XKR9 HINFP ZNF37BP EFCAB12 XPNPEP3 SLC27A5 CYB5R5 TMEM182 GABPB2 ZNF382 SH2D3A HEPACAM CLN3 SLC35A3 GK5 PLD5 ZNF471 TMEM45A DNASE1 ORAI2 AFMID MORC4 MOGAT3 PARP15 ZNHIT1
FADS3 BLOC1S6 FBXO15 ZNF785 METTL2B OR7E94P CNNM2 ZNF665 ABCA9 SLITRK5 KCNB1 MARVELD3 ZNF674 ZBTB25 PXMP4 SUZ12P1 CCDC30 PPP5D1P FAM227A SLC25A45 CD47 P2RX5-TAX1BP3 LMOD3 KCNJ15 ZNF557
SFI1 ARID3A MPLKIP KIF6 GSTO2 SENP7 SPATA6L FBXO48 ZNG1C CATSPERG CFLAR RIC8B KLRD1 BTBD9 RASGRP3 CYP3A5 SLC2A4 OR7D2 RNFT2 TTC28 TCTN1 ZNF670-ZNF695 CDKL5 FBXL18 ZSWIM1
BCDIN3D ZNF716 DAPK2 PSPN PEAK1 ATP10B SPC25 GADL1 RPLP0P2 SRD5A1 ZNF829 KCNE4 PDE4C GJD2 KCNV1 ASPA PGM5P2 NEK5 ZSCAN30 GALR1 FAM110D MRPS17P1 RHD RILPL2 ZKSCAN3
PCDHGA6 RPP14 SLC60A2P1 SPRYD4 NUGGC PPM1K ZNF519 ATP1A4 ZNF527 NAALADL2 CA5B MAB21L3 FGF13 CCDC169 OPRD1 ZDHHC24 TPH2 SRGAP1 S1PR2 CCNB3P1 SSTR2 ME2 CCDC144A WFDC1 HYKK
CFAP92 ERCC4 ZNF587 GMFB SLC14A2 CSPG4P12 DNAL1 RAD51D UBXN2A ZNF37A MAPKAPK5 LRRC74B ZNF414 PAAF1 CHST6 LINC02210 PDCD6IPP2 LIPH WHAMMP3 HOOK3 LRCH3 MANSC1 TIGD1 TSPAN10 LRAT
